PMC9582692-CAM4-11-3886-s004.doc-0-Down-regulation N 1805 9
Homo sapiens, Enrichr library Rummagene signatures

Study: PMC9582692
Set type: gene sets mined from supplementary tables of open-access papers
Resource: https://rummagene.com/

Labelled down (188):
ABLIM3, ACAA2, AGFG1, ALDH1A3, ALDH2, ALDH7A1, ANAPC10, APC, ARID5A, ARPP19, ARRDC3, ASPH, ATPAF1, AVPI1, B3GNT2, B3GNT5, BMX, CAMK2G, CAP2, CARF, CCRL2, CCSER2, CD40, CDKN1C, CDO1,
CEBPB, CFL2, CHPT1, CIZ1, CTIF, CX3CL1, CXCL1, CXCL2, CXCL3, DCTN6, DFFA, DHRS9, DIAPH2, DICER1, DMD, DPYSL2, DUSP14, DUSP2, DYNC1H1, EIF2A, EPB41L2, EPB41L3, ERICH1, ETS1, EVC,
FAM162B, FBXO2, FFAR4, FGF11, FOXE1, FRRS1, FXYD6, FXYD6P3, GABARAPL1, GABARAPL3, GBP1, GBP2, GBP3, GCOM1, GLS, GMFG, GPLD1, GPR155, GPR3, GPR87, GRHL1, GRK5, GSTA1, GSTA2, GSTA3,
GSTA5, GULP1, HOXA4, IFNGR1, IFT57, IL15, IL1RAP, IL6ST, IMPACT, IRF4, ITGA9, ITIH5, KCNB1, KCNN3, KCNN4, KTN1, LGALSL, LIMK2, LIMS1, LRCH2, LYRM9, MAP4, MAP4K4, MAPK3, MCFD2,
MEST, MICAL3, MKLN1, MLLT3, MN1, MYH10, MYOCD, MYZAP, N4BP1, NDUFAF4, NFIL3, NIPAL1, NOAZFP, NPR2, NQO2, NRP2, OGDH, PCM1, PCNX4, PDLIM5, PDPR, PFKFB1, PFKFB3, PHACTR2, PIK3IP1,
PIP4K2B, PKD1, PKDCC, PKNOX2, PLPPR4, PLXND1, POLR2M, PPARGC1B, PPP1R15A, PPP1R3B, PRDM2, PTAR1, PTPN14, RAP1B, RAP1BL, RBPJ, RCAN1, REEP2, RNF13, RPP30, RUNX3, S100A3, SCGB3A1, SCN9A, SETD7,
SGCB, SHOX2, SIDT2, SIRT2, SLC29A4, SLC41A2, SLC46A3, SMURF2, SNX9, SPNS2, STAB1, STBD1, STXBP1, STXBP5, SWAP70, TMEM200B, TMEM218, TMEM71, TNFAIP3, TNFRSF10A, TNFRSF10B, TNFRSF10C, TNFRSF10D, TNFRSF1A, TRO,
TSHZ1, TSPAN18, TTLL11, VLDLR, VPS13D, WASHC4, WSB1, WTAP, WTIP, YBX3, ZBTB1, ZFP36L2, ZP1
